Cohen Syndrome
Homo sapiens, Harmonizome dataset DisGeNET Gene-Disease Associations

Cohen syndrome (CS) is a rare genetic developmental disorder characterized by microcephaly, characteristic facial features, hypotonia, non-progressive intellectual deficit, myopia and retinal dystrophy, neutropenia and truncal obesity. (Orphanet Rare Disease Ontology, Orphanet_193)

Link: https://www.disgenet.org/browser/0/1/0/C0265223
Set type: disease
Association: gene-disease associations curated from genetic association studies
Measurement: genetic association by data aggregation from genome-wide association and other genetic association studies

Genes (10):
- BBS1 (Bardet-Biedl syndrome 1)
- COX6C (cytochrome c oxidase subunit 6C)
- ELANE (elastase, neutrophil expressed)
- GPC3 (glypican 3)
- ICAM1 (intercellular adhesion molecule 1)
- LYST (lysosomal trafficking regulator)
- MMP9 (matrix metallopeptidase 9)
- SERPINB1 (serpin family B member 1)
- VEGFA (vascular endothelial growth factor A)
- VPS13B (vacuolar protein sorting 13 homolog B)
